Organism: Homo sapiens
Source: MSigDB 2026.2.Hs, GO biological process

Members (6):
CNOT2 HOPX HAND1 SRF CNOT3 CNOT1

Gene set: GOBP_TROPHECTODERMAL_CELL_DIFFERENTIATION
trophectodermal cell differentiation
Exact source: GO:0001829
